ZNF219 (zinc finger protein 219)
Homo sapiens, ChEA3 tissue library, endocrine glands

Content: genes co-expressed with the factor in samples of this tissue

Co-expressed genes (300):
TMEM129, TLE5, SLC38A10, KCNQ1, RAB11FIP3, THRA, ATP13A1, ZBTB4, MXD4, ZER1, USF2, CDIPT, FLOT1, NFIC, ZNF467, CBX7, C2CD4D, SPATA20, PIGQ, DYNC2I2, C1QTNF1, TAOK2, FKBP8, TBC1D9B, RUSF1,
TNFSF12, DNAJB2, AMIGO1, PRR12, AKT1, ZNF837, CAMSAP3, MFSD6, ATN1, PDK2, FBXW4, SPRYD3, ASMTL, RXRA, CYB561, CPLANE2, FBXW5, MEF2D, GIPC3, MVB12B, PCDHB4, CIC, ACBD4, PIP5K1C, ABCA3,
ACSS3, PICK1, PYGO2, ARHGEF40, HEYL, PEX6, SLC25A23, ZC3H7B, EIF3C, PPP6R2, ALAD, HIP1R, ABHD14B, PBXIP1, TLE2, GAA, BAHCC1, DLG5, CASKIN2, MED29, ZNF865, CTDSP2, ZBTB42, SIGIRR, OLFM2,
ZNF768, GNL1, UBTF, ADGRL1, RING1, DDR1, TMEM259, DEXI, GGT7, ZBTB22, STAT6, NUMA1, NINJ1, IL17RC, STARD10, CNOT12, SACK1H, PARP3, USP20, RETREG2, CREBL2, PLXNB2, INPP5J, NHSL3, FBXL16,
DGCR2, ACADVL, SLC12A4, TRIM8, TEF, ABHD8, TOM1L2, TMEM125, P4HTM, RAI2, TEX261, RAB11B, PRR14, GPR108, DYNLRB2, TSPOAP1, JADE2, SNPH, SLC22A17, AGPAT1, SGSM2, AP1M2, SORBS3, SUSD2, SREBF1,
B3GNT9, TNS2, SH3GLB2, RAB25, PRKCSH, LMTK1, ZBTB7B, ACTR1B, STUB1, FAM53B, NPM2, LHPP, RP4-798A17.5, ZNF428, ITPK1, INTS1, SMARCD2, FBRS, COL18A1, VPS16, RCAN2, BCR, KAT8, VPS26B, WDTC1,
WDR6, NHLRC1, UNC119B, PCGF2, GAK, LAMB2, EFS, GSDMD, ZDHHC1, PEX5, LSR, PATZ1, NHERF2, PLVAP, TNRC18, ORMDL3, DAB2IP, HDAC5, LLGL2, SH2B1, PBX2, ENPP4, CUX1, CDC50B, PRSS8,
GRAMD4, ACOX2, STAT5B, CENPB, ARAP1, HDAC7, TXNDC11, CSRP1, LDHD, PHF2, PRPF40B, FYCO1, GHDC, PPP1R16A, KLHL22, ABHD16B, OS9, TMCO4, ODAD4, ZMIZ2, DTX3, LRCH4, SPINT2, WNT6, CLSTN3,
ELMO3, ANO7L1, ABHD17A, TAB1, RAB5B, DLG3, ABTB1, PEBP1, NOXA1, PHYHIP, NBR1, XXCOS-LUCA11.5, ZNF513, CABIN1, RNF187, IFT140, NDFIP1, TAF6L, NUCB1, PRPF6, ZMYND11, TAF6, REPIN1, HIRIP3, EIF4E3,
PTPA, SIX5, PGAP3, NES, C1orf210, PPP1R12C, RXRB, SOX18, ADD1, PPARD, PRSS16, UCK1, SLC27A2, TMEM25, SALL2, PDE4A, RAI1, CACNA1H, B4GALNT3, ARHGEF16, DDAH2, C16orf96, GPR27, HID1, CCDC61,
DAG1, MINK1, SAP30L, MYH14, AEBP1, GNB2, C6orf89, LZTR1, ANO8, TFE3, GSE1, NFE2L1, TRADD, ANXA9, PPM1M, TOM1, GRIK5, RERE, SLIT3, CSNK1G2, MLLT6, WRNIP1, SDF4, SMO, LEMD2,
SLC16A8, TJP3, PSD4, TCEAL3, C11orf52, LRPAP1, GIT1, MAPK13, EMC10, ARVCF, CTBP1, TBCD, FIZ1, ZNF76, TNK1, CA11, PLPP1, NAP1L2, NR1H2, CTSF, TRIM26, MAP3K11, GBA2, CLDN7, ABHD12
